Kinase: AKT2 (AKT serine/threonine kinase 2)
Species: Homo sapiens
Database: KEA3, STRING library
Content: functional partners from STRING

Associated proteins (2106):
RAP1B, PTPRB, H2AX, INVS, SPRY2, CD80, CEBPA, DYRK2, ABHD5, GRB10, PRL, DYRK1A, NCOR2, OCRL, KIF24, TAF7L, RALA, PPTC7, PIK3R5, ACACA, ARHGEF1, UBE2N, MYH11, TSC2, NOTCH1,
RRAS2, HSPA5, GREM1, CECR2, BIRC5, KIF3C, USP7, RACK1, MYH4, PTPRJ, MYL12A, ANKRD53, POLD1, LRRC23, GAB4, CXCL8, TAF4, HMGCR, DERL1, SLC2A2, LRGUK, SHANK1, SMURF2, BECN1, PRR5,
NFE2L1, TRIB2, EDA, FOXA1, NGDN, H4C15, FBN1, FGFR4, PIK3CA, FZD4, GRB14, BMP3, RHBDL3, SHC1, GNGT2, GPX8, DHH, HSF1, IQGAP1, BMP7, EPS15, P4HB, FGF14, PIK3C2A, RAB10,
HFE, IP6K2, CYTIP, TPTE, RFX6, TCF7L2, STK32B, MLH1, GPX5, DAAM1, NPAS1, LDHA, STUB1, GEM, CCND1, PAX4, CDKL4, MMP20, FCSK, OPHN1, ARL9, PTPRK, PTPN11, CCNB1, XPO1,
PPP2R5D, CREB3L3, VWA5A, NUDT14, IL4, COL4A6, ARVCF, KIFC3, CAMK2B, KAT2B, UBE2L6, RABGEF1, PKLR, ADCY10, PTK2, FLT3, LEFTY2, RRAGC, BRD1, ORC6, GNG5, ARL8A, HSPA4, PPP2R5B, GRIN3A,
SIK2, KIF2B, FGF22, FGF5, CEBPG, GNB1, LOX, SKI, RHO, HTT, SGTA, STAT4, TAF7, RAB39A, ARF6, IGFBPL1, EPS15L1, SIAH1, CDKN2C, SLC9A3, FKBP9, CRB1, STK17A, GSTM2, SYNJ1,
RAB11A, BPTF, ANKRD36C, S1PR1, NDUFS1, SMAD2, FOXP3, SOX4, FKBP7, HSPA1A, EIF4G1, PI4KB, SOX2, PDGFA, VPS35, NOTCH2, REL, ERLEC1, PDGFRB, OPA3, MSTN, MPP1, FGF1, NPHP3, ALG1L2,
AKT1S1, IKBKB, SH3RF1, EIF4A2, IGHV3-15, H4C13, RAC3, ARL4A, ELOVL6, ARL5C, CIB1, KCTD20, GSTP1, TWIST2, AXIN2, BCAR3, SETD1B, STK4, DOK6, RHOH, RRAGB, YY1, BRPF1, SPRED1, COASY,
GRAP2, CCDC88A, GPD2, PRKCE, ABCC1, DUSP10, CIDEC, H4C1, ATF6B, WDFY1, KLF4, TNKS, TXNDC9, PIK3C2B, IL36B, HCFC1, LOC102724560, GNG3, ITGB3, FOXO1, GNAQ, LAD1, PRKAG2, RESP18, WNT10B,
ASB7, E2F3, EIF2AK3, SGK3, MAPKAPK5, LEP, SIRT4, GMPR, RND1, IRS4, PDE3A, UCK2, ADIPOR1, NME8, RASD2, CUL3, NOX4, RND2, GNRHR, TCL1A, ACADM, CDKN3, SHC4, PTPN1, WNT9B,
UGP2, S100A4, CHRNB1, MAPK1, WNT7A, SLC2A9, HNF1A, NRG1, TRIM3, PRDM10, NR1H2, KIF22, PROM1, AURKC, KEAP1, SIL1, MEAF6, MAF1, GSTM3, PPP2R1B, PLCH1, CDK3, MPDZ, RRAS, TNKS2,
DUSP1, GATA2, ZNF780A, CDC42, GRIP2, KIF15, TSSK1B, FGF12, SNAP23, LONRF2, CDK15, DAPK2, IP6K3, MCL1, FIBP, SLC27A6, CDC6, PIM2, WHRN, GAB1, H4C11, STMN1, POU5F1, THBS2, ANK2,
NRAS, LEFTY1, EDNRB, REXO2, TRARG1, GNB4, JAG1, H3C2, SORBS3, XPO5, SMAD5, CCNA2, UBE2D1, RAP1A, SLC37A2, CNKSR1, FN1, TFRC, TRAP1, ANKRD36B, AIFM1, CDC45, KIFC1, RAB7A, HACE1,
MAP2K1, RASL11B, IDH1, HIF3A, LDLR, TRAF4, NDRG1, PTPN18, PPP4R3B, CREB3L4, FABP4, STAM2, XRCC3, DOK1, FGF11, TXN2, VTI1B, TBC1D4, MEF2A, CDS1, GNAI2, GAK, RGS19, PPM1F, UBE2G1,
MAPK15, WFS1, PALS2, UBE2D3, ACAP1, CYTH1, WNT2, PTK2B, SIRT1, PTPN7, PTEN, PIM1, NGF, PHF20, RGS9, ARL5A, ANKRD44, TNS1, GLI1, UBE2Z, RAD51C, RAB5A, RAG2, GRK4, IGDCC3,
H4C3, PKMYT1, SOCS5, STAT5A, ATP7B, ANK3, CSK, RGCC, UBE2U, RAB8A, RAB2A, GATA1, TONSL, PIK3R2, PPP3R1, RASL10A, FRAT2, ANKRD23, PLEKHF2, RBBP5, PDZD11, YBX1, ING5, RNASEL, PARD6B,
SEC24D, DUSP5, MDM4, SNAI1, UCHL1, TNFRSF25, NKRF, MAPKAPK2, TMEM135, IP6K1, MAP3K1, CEBPB, FGF7, CAMK2D, ALG1, CAV1, INHA, FKBP14, WNT4, VAPB, CREB3, RHOQ, CREB3L1, ARL6, FZD9,
DAAM2, NR2F2, DAPK3, MAP3K6, TRADD, CDK6, EIF4G3, PAK3, ATG13, USP36, RHOBTB3, ANKRD61, CALCA, DIRAS3, KIF20B, FGFR3, HDAC6, BIRC3, ARL17B, DECR1, DNMT3A, GDF1, PHB2, VCL, KIF5B,
MAPK8IP1, MYB, NEO1, PRLR, MYD88, LRFN3, FLT1, FOXO3, FZD10, TGFB2, FASN, MLST8, ARL10, GULP1, VDR, LRRC1, MET, IGFBP3, MTDH, SCRIB, MAPK13, PTPN21, ANKHD1, GCKR, RGS13,
KDR, FGF13, USP4, GNGT1, FBXW7, PML, LEF1, EXOC7, ARID1A, EXOC6B, PSEN1, MELK, PASK, RALGAPB, PKP3, PRKAR2B, SHC2, UCP3, BIRC7, EEF1A1, WEE1, WDR18, LRRK1, CDK5, RGS21,
PREX2, WNT10A, TP53, PIK3R3, NFKBIE, ACLY, E2F1, MYL6B, DUSP4, GDF11, EYA4, SLC25A16, FOSL1, HCK, PARP2, ALB, CBL, PP2D1, CUL2, BLK, CDKN2A, YWHAE, TCL1B, HIC1, VASP,
NUMBL, GJA3, OS9, PIKFYVE, VAV1, SCGB1D4, UBB, CLIC1, PRKX, GARRE1, BRDT, RGS17, BMP2, LYN, INPP5B, CDK12, HPGDS, PPARGC1A, KIF18B, A1BG-AS1, CS, PYCR3, RBFOX1, MYL12B, ZNF777,
BSCL2, PRODH2, SRPK2, SIRT6, MAPKAPK3, CTCF, SFN, ABCC8, MAPK7, RACGAP1, DIRAS1, BMP8B, C2CD5, RAF1, IL38, MKRN1, SIRT3, NCOR1, ATG5, MMP14, GSK3A, MAP4K1, NPM1, NRIP1, STAT5B,
SRF, ADCY7, VEGFC, NCKAP1L, CDC34, ARL14, H3-3A, RAB4A, BNIP3, RHOV, WAS, PPEF1, NES, TMOD3, APP, FGF8, CDK1, CACUL1, NUAK1, LCK, CERS5, CD4, GDF7, VCP, DOK5,
COL2A1, ANKRD60, DICER1, IGF2, TRAF2, TAB1, MOSPD1, MAP2K4, APPL1, EZH2, PIGA, USP8, RETN, CISH, VAPA, MPP4, SIRT2, ANXA5, APOB, MAP4K3, ARRB1, PCDHGA8, IGHV3-11, RAB4B, PPM1L,
UBE2E3, RGS14, ZNF622, COL4A1, CAMK1G, AK1, PTPRG, IGF2BP2, PPP1CA, ANKRD42, FGFR1, FGFR2, ARF4, SAMD5, IMPDH2, TNS3, RYBP, HGF, RHOC, MT-CO2, CD86, PTPRC, PRKAA1, CNKSR2, BIRC2,
FKBP1C, CD55, SNRPD2, RALGDS, PDGFB, LGR5, GRK6, BCL2, SMARCA4, PKP2, ARL13B, PIR, RASGEF1B, EPO, HGS, ALG11, MAP2K3, GGA1, ILKAP, HSPA1B, MTMR2, RHOG, WWTR1, LIN37, ITGB1,
BMP4, NKX3-1, DYRK1B, NCKAP1, UBE2B, RASL12, CDC16, RAB14, DERL2, PIK3R1, FGF2, PLCL2, RPS27A, CREBBP, PXN, SASH3, TRAF1, ALK, CDC7, SGK1, ACTL6B, HPS3, SOX9, UBE2A, H4C6,
MAGI3, NOS1, PTK6, CDH11, ALG1L1P, PREX1, DMC1, KCNQ1, ATF2, KCNJ11, TLR4, HSPG2, LNX2, HSPA2, ATG7, FRS2, SLC37A1, ARL4C, SUCLG2, HELZ2, STK38L, AFG3L2, NCOA3, PLCD1, INPP5J,
E2F2, KIFC2, SYNJ2BP, DUSP9, FKBP2, SMAD3, PLCD4, NFAT5, SH2B1, BRD4, MPP7, DDIT4, NEDD4, WNT2B, H3-7, HSPB1, ZHX2, NFKBIA, DDX6, APC, ABI1, IKBKG, SIK3, PIK3R4, PTPRT,
SH3BP2, GAB2, ARHGAP35, CCDC88C, SDK2, PHKG1, APAF1, GABARAP, SDHAF1, CHP1, PTPRO, CERS4, ANKRD2, IGFBP1, RBPJ, RASA4B, BTRC, TGFB1, PTPRA, HMOX2, PRKAR1A, CCND2, PTS, PKP1, FMN1,
CAMK2G, EIF4EBP1, SFRP5, UBE2W, GPAM, AURKB, IL16, PPP2R5C, ERBB4, SRC, EPAS1, SLC18B1, DUSP8, HMGB2, PTPN2, PAG1, RPS6KB1, H4C4, EPCAM, SOX21, SRPK1, ARF1, RIT1, IDE, PAK1,
MRPL16, MAPK8IP3, UBE2I, RRAGA, DOCK4, SOCS7, STK3, SLC2A1, MMP9, MYL9, ABCG2, DLG5, E2F4, PRKN, RGS8, POLR1B, CTTNBP2, SHANK2, RXRA, PPP2R3B, NPAS3, SMAD9, STAT2, DOK3, RRAD,
TFAP2B, PAK5, SNCA, SMURF1, TNS2, LMNB1, NFKB1, SLC27A1, PFKFB2, CDH2, GMPR2, CDS2, CD24, DENND1A, C8B, PPARG, DGAT2, MB, FOXA2, SKP1, GDF9, PDCD4, MEAK7, IL6, JAG2,
SH2B2, MYC, PDGFC, PPM1G, HDAC1, SP1, TRIM2, IGLL5, PLCB4, CDK2, CFL1, RASGRP1, AKT1, PTPN9, INPP5K, HSFX2, ENO1, COL4A4, DUSP16, DRD2, RAPGEF1, PPP2R2D, FOXG1, CCL2, RHOJ,
TBKBP1, JUN, NOS2, STK11, PLCZ1, PMAIP1, PPP3CC, YWHAB, PI4K2A, SMAD7, NFKBID, NF2, ACIN1, INS-IGF2, MARK3, MUC1, PTPN14, ZFP36L1, RIT2, FGF16, RGS12, DIRAS2, JUNB, SOS2, ARL17A,
PPP1CB, CCNP, AGXT, H2AZ2, ZFAND4, TXK, REM1, MMP11, BRF2, TRH, TSSK6, PTPN12, THEM4, HNF1B, BRF1, MAPK3, PSMD9, DOK7, STK40, ABL1, ARL8B, SLC2A5, MOSPD3, FRMPD2, IMPDH1,
GGT2P, PFKFB3, BCL2L11, SART3, HK1, KIF19, GRM1, CCNG1, TRERF1, PPM1A, RAD51D, SIK1, PPP2R3C, ABCC9, ADCY4, BCAR1, PLIN1, CD34, MAP3K21, VIM, PIM3, APC2, VAV2, RAB39B, SOD2,
HES1, PPARGC1B, DOK4, MYCN, RAP2A, RAB13, RND3, H4C16, ITPKB, TXN, SH2D1A, PRKDC, FGF10, EGLN1, TBC1D1, RDX, MYH9, CD28, XBP1, CPT1A, PGGT1B, ABI2, SERPINE1, WDR26, CAP2,
PDK3, ANKLE1, GAD2, EFTUD2, CERS1, TRRAP, PTCH1, ERBB3, ATF4, ETNK2, ACTB, HMOX1, PHLPP1, KIF20A, IL36RN, SP7, KDM6A, STK17B, MEF2C, PIK3CG, EGFR, IRAK4, FBXW11, CBFB, PHKG2,
PTPN23, SAE1, SCYL1, GDF10, FCGR1BP, RUNX2, CDK7, EFNA2, PDGFRA, CERS2, COL1A1, MT-CO1, FOXA3, MAPK11, GDF3, BMP10, SUZ12, HMGCS2, SMAD6, KIRREL1, H3C7, PNPLA3, PTPN13, EPM2A, CTNNB1,
CBY1, BRAF, PCK1, GNB2, RABL2B, ATF6, CDKAL1, BCL6, MPP2, FRK, CSNK2B, ANKDD1A, EIF4E1B, DLG4, ACADS, ITFG2, EFNB2, EP300, ARRB2, EGR1, TTC9B, ATG12, RALGAPA2, SSH2, FOXO4,
CALM1, SLC2A7, RPS6KB2, PPP2R5E, ABI3, GRK1, GUCY2F, TRPS1, PPEF2, RHEBL1, AK2, PDZD7, IRF5, CDC37, EHMT1, VAV3, LPL, RSF1, RALB, LRRK2, COL9A2, PRKAB1, CASK, PPP2R2B, ANKS6,
KITLG, PARD3B, RASGRP4, BCL2L1, EGFLAM, ARL16, INSIG2, FKBP4, PTPN22, MMP2, ATXN2, LEPR, CDKN1B, PRKAA2, AGO2, UCP2, ALDH3A1, GNG4, GRAP, ARAF, RGS4, MAP3K9, BGLAP, IDH2, CAPN2,
DCAF11, RERG, MMP15, PLA2G2A, RHOBTB2, CCND3, ACSL1, RASAL1, NIM1K, PRKCZ, PTPRM, TNS4, H3C8, ULK3, MAPK10, FOXM1, APOE, VPREB1, DLG2, DVL3, RTN2, UBE2D4, RAC2, HSPB2, PIK3IP1,
UBE2R2, RPL10L, GAPDHS, INPP5D, ZBTB42, CLIP4, EEF2, GSK3B, PTPRS, ADIPOQ, TBC1D7, GOPC, CUL1, GYS1, KAT6A, TSC1, BIRC6, ITPKC, MDK, KIF16B, AKT3, PIK3CB, PTPN6, NUDT12, SOCS1,
CDC25C, TIMELESS, DUT, SH2D1B, PTPRQ, RAB7B, SASH1, RHOU, MYL1, FGF17, E2F8, MAP4K5, STK32A, TNF, ACTL6A, GPC3, INSRR, CDKN2B, PFKFB1, OGT, SPP1, IGHV4-38-2, SLC37A4, SESN3, RELA,
GNG8, WNT5A, CSNK2A2, DFFA, ARF5, FAM3C, ADCY5, TERT, AURKA, ARHGEF26, NEUROD1, FAM174C, PPP1R12C, KIRREL3, MAFA, ITGB2, XIAP, UAP1L1, EIF4B, CASP3, HRAS, WNT6, HSF2, DERL3, CAVIN1,
PARD6G, PLG, EIF4E, KCNH2, GNAS, MYSM1, FGF19, PLCB3, GDF6, HDAC10, ATM, SLC33A1, ACTN4, PLAGL1, HSP90AA1, PECAM1, PKM, MYO1E, KHSRP, ESRRA, SMO, CHKA, CRTC1, IGF2BP1, MTOR,
RGS18, CCNA1, NEK2, SYNJ2, MOS, PAK2, RAB3D, PPP4C, NODAL, IGHMBP2, HDAC4, RPS6, EIF2S1, SFRP2, PATJ, USP6, LRIT1, CREB3L2, EFNA4, MMP25, GIPC1, CERS3, PLCH2, MYF6, PPM1N,
MEN1, CDKN1A, FSHR, ASZ1, G6PC1, CTLA4, SMARCD1, APPL2, PPP5C, CCNG2, PARP1, APBB1IP, IRS1, CPLANE2, UNG, IL2, RASA3, PDP2, MMP27, SPG7, PLA2G4A, SNAI2, RET, UBE2E1, LPIN1,
PNMA8B, ERBB2, CYLD, IL36A, PALS1, RHOT2, SFRP1, PTPN3, CASP7, HDGF, PKN1, PTPRU, STXBP3, FOXL2, APLP1, GATA3, KIF2C, EGR2, CTNND2, PAK4, HLA-DQB1, TJP1, H2AZ1, HSPA1L, ACADL,
MYLK2, FZD7, CAMK2A, COL5A3, PARD3, EVL, CRTC2, PINK1, ERAS, SLC30A8, KRT8, MIB1, LRRC8C, SHBG, GRID2IP, FHIT, BMP5, CDKL1, OXSR1, MAPK6, RAB11B, TFAM, YWHAH, DOLPP1, CENPE,
PTPN5, AXIN1, BSG, ADCY3, AGRN, SETD1A, CANX, ANK1, INHBB, CCR2, CLIP3, RSU1, PTPRN, ZEB1, TGFB1I1, SRSF5, GAPDH, GBA1, SOD3, RASA1, MYO1C, NTF4, NOTCH3, SIRT7, SLC27A4,
SESN2, SYAP1, CYBB, TSPAN8, HDAC2, MLXIPL, USP32, SMAD4, KDM5B, BRPF3, ZFYVE1, RASA2, EFNB1, H4C9, MYF5, UBE2E2, PCBP1, PDIA3, LMNA, INHBE, IFI44, LRP5, FBXO32, FKBP3, ADIPOR2,
BCL2A1, RAB42, GDF15, GNB5, TRAF7, STXBP6, ARL15, AMOT, SOS1, RGS11, MSN, CALB2, RAP2B, NSMCE4A, ATAD2B, THBS1, RAB25, FOXO6, KIF13B, ITGB6, HSF4, EFNA5, CRK, FSCN1, H4C2,
IL36G, FLNA, IL37, ATIC, PPP1CC, SOCS2, FXR2, STXBP4, PDK1, SYNRG, DLG3, PRKACB, KIF2A, FBXO3, F2, HBB, RHOB, PARD6A, HHEX, CRKL, CAT, HIPK2, SETD2, KIRREL2, KIF5A,
ACTG1, EDN1, LIN28A, ARID1B, FYN, PDHA1, CAMK4, LRRC7, MAP3K15, NFKB2, PTPRH, WASL, TLX3, CHKB, STK26, FZD8, H3C12, RAD51B, PTPRR, TAMALIN, IGF2BP3, ANKEF1, NR1D1, WNT1, PLD1,
PPARD, ESPN, TLR3, PPP2R2C, PDZK1, MEF2D, ARL1, PLD2, FOS, MAPK4, RGS16, TSSK2, PHLPP2, CREB5, ATR, MDM2, CIDEA, BUB1B-PAK6, HSPBP1, FLNC, NOS3, SNRPE, HK2, RGS6, MAP1LC3B,
UAP1, EMSY, LNPEP, DVL1, GBA2, RAB2B, KLF15, PDE3B, ETNK1, SIRT5, ANKRD52, NFKBIB, MAP2K6, RHOF, RAC1, BCL3, CASKIN2, ERBIN, MT-ND2, PIK3AP1, HSPA8, SMAD1, AMH, TLX1, COL4A5,
ZMPSTE24, SLC2A4, GRIN2B, MAP1LC3A, ESRRB, TIAM1, FGF6, GPT, UBE2C, CDK17, GDF2, FGF23, CSMD3, NTF3, ENAH, TIMP1, TRAF3, PTF1A, SCD, PIK3R6, PCMT1, POLR2L, RGS1, UBE2S, SHH,
STAT3, EIF4A1, SGK2, LLGL1, LIN28B, ACSL4, LNX1, ZEB2, GRAPL, TLR2, MYLK4, H4C8, MIB2, UBE2O, MLH3, BCL2L2, ANKRD17, GNB3, SEC24C, LRP6, MCM2, GRK3, PPP2R5A, KMT2A, UCP1,
SESN1, PPM1D, PLCB1, SLC2A14, TLR6, H3-5, ATF3, PSMC4, FGF3, RHOT1, APLP2, UBE2T, MAP3K11, TLR10, ATXN1, LIMS1, EGF, NHERF2, MYH1, CDK4, CRB2, MKI67, DLL3, ITGB8, ARF3,
PPP2CB, NANOG, MAP3K8, PITX2, GALNT12, ADCY8, CASP8, ARHGEF7, ABCA1, GYS2, NR1H4, GRIN1, HMGB1, ALDH1A1, PLEKHO1, SLC11A1, HSPB3, CCNE2, POTEF, ADCY1, CDK9, NCOA1, HSFX1, WT1, STXBP5L,
PLCL1, RASGRP2, PSKH2, SLC11A2, RASD1, WNT3A, MYO5A, DUSP12, FKBP6, UQCRC2, PPP2R1A, SLF1, PI3, FASLG, MTCP1, RXRG, JUP, RGS20, DVL2, BRD3, ABCB1, RASA4, ARL11, PC, EFNA3,
CFL2, CCDC88B, TRIB3, H3C10, PSKH1, KIF6, NEK6, FUS, SSH1, CDK10, GNG12, CLK4, PGR, DAB1, PDK4, CAPN3, USH1C, AR, TEN1-CDK3, TESC, INPP5E, PRDM16, ADCY2, CYTH3, NEDD9,
PHOX2A, RRAGD, CSNK1A1L, ATP7A, INHBC, GNG13, PDP1, PPP3CB, ITSN2, GDF5, DIS3L2, CXCR4, SOD1, PLEK, SLC2A11, YWHAG, AGPAT3, RASL11A, MTSS1, YES1, NHERF1, GGT1, TIMCC, SLC33A2, PBRM1,
APOA1, PRKAR2A, NR4A1, BAK1, TRAF6, NR3C1, NFKBIZ, RGS7, CD44, UBE2D2, PALLD, DEPTOR, IMMT, FOSB, DUSP15, FOXP1, EYS, SREBF2, PCK2, TOP1, UCK1, PDPK1, PTPRF, PPP2R2A, CCNH,
BMP6, ANKDD1B, DPY30, VAMP2, RPE, CYTH2, WNT9A, SUPT6H, RHOD, MKNK2, CD40, ESR1, IGF1, GADD45A, YAP1, BDNF, PLCG2, CTNND1, CNR1, GCK, CDK14, FRS3, CASP2, RB1CC1, H2BC1,
CDC25B, CFLAR, GLRX, CALM2, PDX1, PAPLN, EPHX2, RB1, MAPK14, NTRK2, FGF4, RERGL, RGS3, SDHC, LRIT3, GRIP1, CALM3, DDX20, CDK16, KCNJ15, ITPR1, ANKRD28, PIK3C3, ZFAND5, KANK2,
RSPO2, IL1B, SETDB1, SHC3, TSSK3, IPMK, NHERF4, PTPN4, FTO, TLR7, ALG2, HIF1A, DUSP6, CBLB, CHEK2, CDK18, IGF1R, NR1H3, PDIK1L, PIK3CD, PTPRD, STK39, MAPK12, ANKFY1, ADAM17,
HNF4A, REM2, TNFRSF4, IRS2, RASL10B, FAT3, MSH2, FMR1, KRAS, FLT4, PPARA, INHBA, MMP17, DAB2, SREBF1, LLGL2, LPP, PTPA, FZD5, GATA4, EIF4EBP2, PTPRE, ITSN1, ZMAT3, PPP5D1P,
FKBP1B, PDZD2, CYCS, CASP9, RPS6KL1, BMP15, EFNA1, MYOD1, SOCS3, GRK7, TSSK4, ZNF217, KAT5, FKBP10, DROSHA, H4C14, MAPK9, TRIM23, TWIST1, PPP2R3A, PI4KA, COX7A1, TRIB1, CSNK2A3, PIDD1,
STX4, WDTC1, KIF11, CAMK1, PIN1, RICTOR, GPX7, RHEB, PPP1R3A, YWHAZ, KANK4, NOTCH2NLA, PPM1B, IGHV3-43D, GET3, ANKAR, NEK7, STK25, PKP4, UBE2J1, VEGFA, NUP160, KIF1A, GPN2, ARL3,
SCARB1, MSH6, BMI1, UBA2, FZD6, KDM6B, INSR, FKBP8, SKP2, RPTOR, GLIS3, CRTC3, TRIM63, CDH17, GNG10, DSE, ILK, UBE2K, KIF13A, UBE2L3, PPP6C, KLF6, FKBP11, CERS6, STK32C,
COL4A2, SOCS6, H4C5, STAT6, H3C1, ETS1, PNCK, KRT19, BAG1, RGS10, SPRY1, SMG1, PTH, NUMB, OVOL3, GRB2, KAT6B, SLC2A8, CREB1, FKBP5, EYA1, FRAT1, PPM1K, ITPR2, HPRT1,
JAK2, GNG11, KIT, MGST1, DNM2, CSNK1A1, CBLC, VHL, PTGS2, LMNB2, LTBP4, PTPRN2, DNMT1, GNG2, PARK7, GRK2, PTPRZ1, DNTT, SEC23B, SLC2A12, CDH1, H3-3B, CCNB2, PTPN20, ITPR3,
RAB12, TBX1, IHH, KLF11, DOK2, MAP2K2, GRB7, RBSN, HUNK, MAP3K5, TGFB3, MRAS, BAD, MUTYH, CDKN2D, FZD2, ATP5F1B, E2F5, MAP3K14, ATXN2L, PNPLA2, PIK3C2G, CDKL2, RGS2, MPP3,
UCKL1, GNG7, RPL22, MAP2K7, H4C12, TGM5, ADCY9, CCNE1, BRCA2, PPP4R3A, CHEK1, PPP2CA, CAP1, PDK2, COX4I1, WDFY2, GART, TLR9, PPP3CA, FNDC3B, LCP1, SYT1, SUPT4H1, AZI2, FKBP15,
USP15, STK38, MAP4K2, MAPKAP1, FXR1, CRB3, GUK1, HLCS, MAP2K5, GIP, DNAJC27, ANKRD36, SOX30, SLC26A3, CARD11, ASB6, INPP4B, PPM1E, DENND1B, ARMC2, CALML6, RGS5, MAPK8, ZFYVE19, INS,
PLCG1, KIF18A, FZD1, BARD1, KLF2, SULT2B1, HSP90AB1, SLC37A3, MYOG, LIPE, PMS1, ARL5B, SUPT5H, ACADVL, PMS2, TTC3, ASB14, FMNL1, GATA6, BRD2, EFNB3, PRDX2, INPP4A, UBE3B, NCK1,
CHUK, TPI1, TPM2, KANK3, DLG1, TP53RK, RAD51, PLCB2, RHOBTB1, PTER, TNK2, PRKACG, BRCA1, NF1, RBP4, ITGAM, KMT2B, YWHAQ, BMP8A, TNFRSF10B, PLCD3, EZR, SSH3, UBA52, STXBP5,
SEC23A, HSP90B1, KAT2A, TLR8, TLR5, WNT3, RHOA, FKBP1A, SAMSN1, ADCY6, AGPAT2, CDC25A, DUSP19, GRK5, RPL10, KIAA1614, BTBD10, DKC1, HMGA2, FGF21, RPS6KC1, GGTLC3, NACC1, GCG, BMAL1,
WNT5B, ENPP1, FOXC2, CYP19A1, CAPN10, AGT, PRKACA, IL10, KANK1, GPX4, ARL4D, PLCE1, CNN2, FLOT2, RABL2A, TXNIP, CAMK1D, SLC2A3, STK24, DSTN, STAT1, WDR64, MCM7, CSNK2A1, ANKRD65,
RAP2C, H3C11, TLR1, NAMPT, INPPL1, TTN
